# NADP+ metabolic process

Organism: Candida albicans SC5314
Source: Gene Ontology annotations
Aspect: biological process
Evidence codes: IBA biological aspect of ancestor

The chemical reactions and pathways involving nicotinamide adenine dinucleotide phosphate (NADP+), a coenzyme that interconverts with its reduced form, NADPH, in many redox and biosynthetic reactions.

Genes annotated directly (2):
- IDP2 (isocitrate dehydrogenase (NADP(+))): involved in, IBA
- IDP1 (isocitrate dehydrogenase (NADP(+))): involved in, IBA

Further genes annotated to more specific terms (11):
- CAALFM_C209970CA (uncharacterized protein)
- CAALFM_C306110CA (NADH/NAD(+) kinase)
- CAALFM_C602410WA (NAD(+) diphosphatase)
- CAALFM_C602560WA (uncharacterized protein)
- CAALFM_C700150WA (ribulose-phosphate 3-epimerase)
- GND1 (phosphogluconate dehydrogenase (decarboxylating))
- RKI1 (ribose-5-phosphate isomerase)
- SOL3 (6-phosphogluconolactonase)
- TAL1 (sedoheptulose-7-phosphate:D-glyceraldehyde-3-phosphate transaldolase)
- TKL1 (transketolase)
- ZWF1 (glucose-6-phosphate dehydrogenase)

Identifier: GO:0006739
Synonyms: NADP (oxidized) metabolic process; NADP (oxidized) metabolism; NADP (reduced) metabolic process; NADP (reduced) metabolism; NADP metabolic process; NADP metabolism
Parent terms: is a purine nucleotide metabolic process; is a nicotinamide nucleotide metabolic process
Child terms with annotated genes: NADPH regeneration (9); NADP+ biosynthetic process (1); NADP+ catabolic process (1)
